Gene set: mek1
Species: Homo sapiens
Database: Harmonizome dataset GeneRIF Biological Term Annotations
Set type: biological term
Association: gene-biological term associations from literature-supported statements describing functions of genes
Measurement: association by literature curation

Genes (57):
- AHR (aryl hydrocarbon receptor)
- AKT1 (AKT serine/threonine kinase 1)
- ARAF (A-Raf proto-oncogene, serine/threonine kinase)
- ARRB1 (arrestin beta 1)
- BDNF (brain derived neurotrophic factor)
- BRAF (B-Raf proto-oncogene, serine/threonine kinase)
- BRS3 (bombesin receptor subtype 3)
- CCNE1 (cyclin E1)
- CD40 (CD40 molecule)
- CDK1 (cyclin dependent kinase 1)
- CREB1 (cAMP responsive element binding protein 1)
- CREBZF (CREB/ATF bZIP transcription factor)
- CTNNB1 (catenin beta 1)
- CXCL10 (C-X-C motif chemokine ligand 10)
- DIRAS3 (DIRAS family GTPase 3)
- EGFR (epidermal growth factor receptor)
- F3 (coagulation factor III, tissue factor)
- GRB10 (growth factor receptor bound protein 10)
- GSK3B (glycogen synthase kinase 3 beta)
- HRAS (HRas proto-oncogene, GTPase)
- IL4 (interleukin 4)
- IQGAP1 (IQ motif containing GTPase activating protein 1)
- ITGAV (integrin subunit alpha V)
- KRAS (KRas proto-oncogene, GTPase)
- KSR1 (kinase suppressor of ras 1)
- LAMTOR1 (late endosomal/lysosomal adaptor, MAPK and MTOR activator 1)
- MAP2K1 (mitogen-activated protein kinase kinase 1)
- MAP2K2 (mitogen-activated protein kinase kinase 2)
- MAP3K1 (mitogen-activated protein kinase kinase kinase 1)
- MAP3K21 (mitogen-activated protein kinase kinase kinase 21)
- MAPK1 (mitogen-activated protein kinase 1)
- MAPK12 (mitogen-activated protein kinase 12)
- MAPK3 (mitogen-activated protein kinase 3)
- MIR424 (microRNA 424)
- MMP14 (matrix metallopeptidase 14)
- NCOR2 (nuclear receptor corepressor 2)
- NEK10 (NIMA related kinase 10)
- NRAS (NRAS proto-oncogene, GTPase)
- PAK1 (p21 (RAC1) activated kinase 1)
- PAK2 (p21 (RAC1) activated kinase 2)
- PAK4 (p21 (RAC1) activated kinase 4)
- PKMYT1 (protein kinase, membrane associated tyrosine/threonine 1)
- PLK3 (polo like kinase 3)
- PPARG (peroxisome proliferator activated receptor gamma)
- RAF1 (Raf-1 proto-oncogene, serine/threonine kinase)
- RHOA (ras homolog family member A)
- RPS6KA2 (ribosomal protein S6 kinase A2)
- SERPINE2 (serpin family E member 2)
- SIRT1 (sirtuin 1)
- SIRT2 (sirtuin 2)
- SMAD3 (SMAD family member 3)
- TGFB1 (transforming growth factor beta 1)
- TGFBR2 (transforming growth factor beta receptor 2)
- TP53 (tumor protein p53)
- TRAF3 (TNF receptor associated factor 3)
- VRK2 (VRK serine/threonine kinase 2)
- WNK2 (WNK lysine deficient protein kinase 2)
